Compound: ONONIN
Species: Homo sapiens
Database: DGIdb

Targets (5):
- BRCA1 (BRCA1 DNA repair associated): DTC
- NPC1 (NPC intracellular cholesterol transporter 1): DTC
- TP53 (tumor protein p53): DTC
- ATAD5 (ATPase family AAA domain containing 5): DTC
- RAB9A (RAB9A, member RAS oncogene family): DTC
